GO term: negative regulation of protein localization
Species: Gallus gallus
Database: Gene Ontology annotations
Description: Any process that stops, prevents or reduces the frequency, rate or extent of a protein localization.
Identifier: GO:1903828
Synonyms: down regulation of cellular protein localisation; down regulation of cellular protein localization; down-regulation of cellular protein localisation; down-regulation of cellular protein localization; downregulation of cellular protein localisation; downregulation of cellular protein localization
Parent terms: is a regulation of protein localization; is a negative regulation of biological process
Regulates: negatively regulates intracellular protein localization
Child terms with annotated genes: negative regulation of protein transport (53); negative regulation of protein localization to chromatin (4); negative regulation of protein localization to lysosome (1); negative regulation of protein localization to nucleus (19); negative regulation of protein localization to microtubule (6); negative regulation of protein localization to cilium (5); negative regulation of protein localization to mitochondrion (4); negative regulation of protein localization to cell periphery (22); negative regulation of protein localization to centrosome (2); negative regulation of protein localization to membrane (22); negative regulation of protein localization to endosome (1); negative regulation of protein localization to cell leading edge (1); negative regulation of protein localization to cell surface (8)
Aspect: biological process
Evidence codes: IEA electronic annotation

Genes annotated directly (1):
- VPS35 (VPS35 retromer complex component): involved in, IEA

Further genes annotated to more specific terms (110):
DERL3, PICALM, RAB11FIP3, SIN3A, PARK7, SFN, NR1H3, BARD1, RIPOR2, SIRT4, CHGA, ERLEC1, LZTFL1, PPM1F, NSFL1C, FOXO1, ACTN2, INHBB, FAM76B, LRRK2, POLR1A, YWHAB, TMEM59, CTNNA1, DRD2,
RANGAP1, IFT27, ABI3, ABHD17A, DRD4, MTOR, GRK2, DAB2, GDI1, CDK9, ADRA2A, DNAJA1, ERP29, SNX33, A0A8V0ZHM1, WNK4, FZD9, A0A8V0ZAK7, CHP1, LATS1, YWHAE, PIAS4, RAB23, SRRM3, PID1,
SIAH3, LYPLAL1, CCN3, CD200, TAX1BP3, ANKRD13A, TMBIM1, OTUD7B, SYT4, RHOQ, SEMA3A, HTR1F, JAK2, FERMT1, FRMD4A, SAPCD2, KCNJ11, ARF6, LOC107051449, MARK3, PPP2R5A, IGF1, LRRC15, YWHAZ, SERGEF,
LYPLA1, CD36, LATS2, CLTC, ROCK2, RSAD2, MAP1A, MDFIC, PKDCCA, C6orf106, RHBDF2, MFHAS1, CDK2, CSK, BAG4, UBE2J1, ABHD17B, COMMD1, TTBK2, GOPC, LOC107051846, YOD1, UBAC2, UBE2G2, BCL2L1,
UBXN2B, ABHD17C, UFM1, FAM3D, GNAZ, REST, RHBDF1, ABCC8, RAB11FIP1, KLF7
